Organism: Homo sapiens
Source: miEAA, NPInter mature

microRNAs (15):
- hsa-miR-1207-3p
- hsa-miR-1264
- hsa-miR-1294
- hsa-miR-1827
- hsa-miR-216a-3p
- hsa-miR-24-2-5p
- hsa-miR-34b-3p
- hsa-miR-380-3p
- hsa-miR-382-3p
- hsa-miR-4458
- hsa-miR-449c-3p
- hsa-miR-4500
- hsa-miR-516b-3p
- hsa-miR-563
- hsa-miR-98-5p

microRNA set: C8orf58
